# Levotransposition of the great arteries

Organism: Homo sapiens
Source: Human Phenotype Ontology gene annotations

Congenitally corrected transposition of the great arteries (ccTGA) is a discordance of atrioventricular (AV) and ventriculoarterial connections. The anatomy of ccTGA involves systemic venous drainage to the morphologic right atrium (mRA), which is connected via the mitral valve to the morphologic left ventricle (mLV) whose outflow is the pulmonary arterial system. The pulmonary venous drainage arrives at the morphologic left atrium (mLA), which crosses the tricuspid valve into the morphologic right ventricle (mRV) with outflow into the systemic arterial system. In isolation, ccTGA has an in-series circulation without mixing; therefore, the presence or absence of associated defects dictates the patient's clinical presentation.

Genes with this phenotype in their diseases (4):
- CIROZ (ciliated left-right organizer protein containing ZP-N domains): visceral heterotaxy 14 (OMIM:621080, 1/3)
- PKD1L1 (polycystin 1 like 1, transient receptor potential channel interacting): heterotaxy, visceral, 8, autosomal (OMIM:617205, 1/3)
- CIROP (ciliated left-right organizer metallopeptidase): visceral heterotaxy 12 (OMIM:619702, 3/21)
- DNAH9 (dynein axonemal heavy chain 9): ciliary dyskinesia, primary, 40 (OMIM:618300, 1/4)

Identifier: HP:0011540
Synonyms: Atrioventricular and ventriculo-arterial discordance; ccTGA; ccTGV; Congenitally corrected TGA; Congenitally corrected transposition of the great arteries; cTGA
Parent terms: is a Transposition of the great arteries; is a Abnormal spatial orientation of the cardiac segments
